Organism: Aspergillus nidulans FGSC A4
Source: Gene Ontology annotations
Aspect: biological process
Evidence codes: ISS sequence or structural similarity

Genes annotated directly (1):
- cwc2 (protein cwc2): involved in, ISS

Further genes annotated to more specific terms (41):
ANIA_00103, ANIA_00143, ANIA_00808, ANIA_00844, ANIA_01545, ANIA_01661, ANIA_01779, ANIA_02130, ANIA_02686, ANIA_03159, ANIA_03450, ANIA_04169, ANIA_04735, ANIA_05028, ANIA_05495, ANIA_05815, ANIA_05820, ANIA_06288, ANIA_07077, ANIA_07206, ANIA_08002, ANIA_08013, ANIA_08751, ANIA_10088, ANIA_10394,
bimG, ccr4, cdcA, esdC, laeA, lreA, mpkB, nimA, nimE, nimT, nimX, nsdD, pbsA, pkaA, rcoA, velB

GO term: positive regulation of cell cycle
Any process that activates or increases the rate or extent of progression through the cell cycle.
Identifier: GO:0045787
Synonyms: positive regulation of cell cycle progression; positive regulation of progression through cell cycle; up regulation of progression through cell cycle; up-regulation of progression through cell cycle; upregulation of progression through cell cycle
Parent terms: is a positive regulation of cellular process; is a regulation of cell cycle
Regulates: positively regulates cell cycle
Child terms with annotated genes: positive regulation of mitotic cell cycle (23); positive regulation of meiotic cell cycle (11); positive regulation of cell cycle process (34)
